Set: Indans
Species: Homo sapiens
Database: Harmonizome dataset CTD Gene-Chemical Interactions
Link: http://ctdbase.org/detail.go?type=chem&acc=D007189
Set type: chemical
Association: gene-chemical associations by manual literature curation
Measurement: association by literature curation

Genes (10):
- ACHE (acetylcholinesterase (Yt blood group))
- AR (androgen receptor)
- BCHE (butyrylcholinesterase)
- CYP11B1 (cytochrome P450 family 11 subfamily B member 1)
- CYP11B2 (cytochrome P450 family 11 subfamily B member 2)
- CYP17A1 (cytochrome P450 family 17 subfamily A member 1)
- CYP19A1 (cytochrome P450 family 19 subfamily A member 1)
- ESR1 (estrogen receptor 1)
- ESR2 (estrogen receptor 2)
- TRPV1 (transient receptor potential cation channel subfamily V member 1)
